Relations of Homo sapiens CCL22 in curated interaction databases, through Pathway Commons

CCL22 interacts with AQP6 (IntAct/BioGRID) [PMID 32296183]; CCL14 (IntAct/BioGRID) [PMID 28381538]; CCL19 (HPRD) [PMID 15714581]; CCR4 (DIP/BioGRID/HPRD) [PMID 9430724]; CD109 (IntAct/BioGRID) [PMID 28514442]; CHD1L (IntAct/BioGRID) [PMID 28514442, 33961781]; CNTNAP3B (IntAct/BioGRID) [PMID 28514442]; CRYAB (IntAct/BioGRID) [PMID 21988832]; DDX19B (BioGRID) [PMID 33961781]; DPP4 (IntAct/BioGRID/HPRD) [PMID 9933589, 21314817]; DPP8 (IntAct/BioGRID) [PMID 28514442, 33961781]; DSTYK (IntAct/BioGRID) [PMID 28514442, 33961781]; EBF1 (IntAct) [PMID 33179750]; EBF3 (IntAct) [PMID 33179750]; EEF1A1 (IntAct/BioGRID) [PMID 28514442]; EME1 (IntAct/BioGRID) [PMID 28514442, 33961781]; FAM118B (IntAct/BioGRID) [PMID 28514442, 33961781]; FGFR4 (BioGRID) [PMID 33961781]; GABPA (IntAct) [PMID 33179750]; GCLC (IntAct/BioGRID) [PMID 21988832]; GLIS2 (IntAct) [PMID 33179750]; GLS (IntAct/BioGRID) [PMID 28514442, 33961781]; HERC3 (IntAct/BioGRID) [PMID 21988832]; HSPA12A (IntAct/BioGRID) [PMID 28514442]; IRX5 (IntAct) [PMID 33179750].
CCL22 interacts with ITGA8 (IntAct/BioGRID) [PMID 28514442]; ITPA (IntAct/BioGRID) [PMID 28514442]; KDM4A (IntAct/BioGRID) [PMID 28514442, 33961781]; LNPEP (IntAct/BioGRID) [PMID 28514442]; LONRF2 (IntAct/BioGRID) [PMID 28514442, 33961781]; MAZ (IntAct) [PMID 33179750]; MET (BioGRID) [PMID 33961781]; NR2F1 (IntAct) [PMID 33179750]; NR2F2 (IntAct) [PMID 33179750]; NR2F6 (IntAct) [PMID 33179750]; NR5A2 (IntAct) [PMID 33179750]; OAF (IntAct/BioGRID) [PMID 28514442, 33961781]; PDIA5 (IntAct/BioGRID) [PMID 28514442, 33961781]; PF4V1 (IntAct/BioGRID) [PMID 28381538]; PITRM1 (IntAct/BioGRID) [PMID 28514442, 33961781]; PLAGL1 (IntAct) [PMID 33179750]; PLAGL2 (IntAct) [PMID 33179750]; PLXNA2 (IntAct/BioGRID) [PMID 28514442, 33961781]; PPM1A (IntAct/BioGRID) [PMID 28514442]; PRUNE1 (IntAct/BioGRID) [PMID 28514442, 33961781]; RAD51D (IntAct/BioGRID) [PMID 28514442, 33961781]; SEPHS2 (IntAct/BioGRID) [PMID 28514442, 33961781]; SMAD4 (IntAct) [PMID 33179750]; TAB1 (IntAct/BioGRID) [PMID 28514442]; THRB (IntAct) [PMID 33179750].
CCL22 interacts with TSEN2 (BioGRID) [PMID 33961781]; TUBB3 (IntAct/BioGRID) [PMID 28514442, 33961781]; VCAM1 (BioGRID/HPRD) [PMID 12193695]; WT1 (IntAct) [PMID 33179750]; YTHDF1 (IntAct/BioGRID) [PMID 28514442, 33961781]; ZDHHC7 (IntAct) [PMID 33179750]; ZFY (IntAct) [PMID 33179750]; ZIC1 (IntAct) [PMID 33179750]; ZIC3 (IntAct) [PMID 33179750]; ZNF281 (IntAct) [PMID 33179750]; ZNF710 (IntAct) [PMID 33179750]; ZNF711 (IntAct) [PMID 33179750]; ZNG1A (IntAct/BioGRID) [PMID 28514442, 33961781].